Organism: Homo sapiens
Source: Enrichr library ARCHS4 IDG Coexp
Set type: genes whose expression correlates most with the named gene across public RNA-seq samples
Resource: http://amp.pharm.mssm.edu/archs4

Genes (299):
ZFHX4, SDHCP3, LRRC7, CTB-167G5.7, PJA1, TRIM36, PPP2R2B, STXBP6, USP11, TMEM59L, KMT2E, HS6ST3, FEZF1, BSCL2, TCEAL7, HSFY3P, GFY, VN1R42P, TUBB3, VAT1, GPR88, FNBP1L, RP11-101E3.5, NKIRAS1, GABRB3,
HOXA1, RCAN2, ZCCHC12, GFOD2, INPP1, KIFAP3, CHRNA4, ONECUT2, JAKMIP3, HNRNPA3P13, FSTL5, ASTN1, LL0XNC01-116E7.1, AC000041.8, MPP2, GDAP1L1, MYT1, LLNLF-187D8.1, DNER, ATF2, SLC16A10, PRCD, ABHD14A, TMEM196, TUBA1A,
ING4, PKIA, RP1-37E16.12, RP11-474L23.3, REEP1, GFRA2, DCC, RP11-162G10.1, FXYD6, RP11-98J23.2, CRELD1, CPEB3, CTD-2062A1.2, IGFBPL1, SCN3A, MPP3, TERF2IP, RP11-334A14.2, NELL2, ATL1, RGS17, TAS2R18P, OCRL, RP4-682C21.2, KRTAP5-1,
ST7, TNRC18P1, PHIP, CACNA1B, KRT223P, NRP1, H2AZP4, NIPSNAP1, ATXN10, PGAP4, BEX4, MATCAP2, INA, KIF3A, RADIL, SPON2, CCDC33, ZNF141, ATAT1, STMN2, METTL22, RP11-447L10.1, PLCB4, PLD3, MLLT11,
RTN1, CNGA3, LIN7A, FUNDC2, NAP1L3, REM2, FAM241B, CXADR, RP11-242D8.2, OAZ2, AF011889.5, TRIM68, NOVA1, GABARAP, RP11-195C7.3, TRGV9, SCOC, SPACA3, RUNDC3B, MAGED4B, WDR54, RPLP1P13, SYT9, COX4I2, SLC17A6,
DPYSL5, DDHD2, PPP1R2P6, PCBP4, GDAP1, NSD3, ADGRG4, EPHA8, WSB1, RP11-697E2.12, TDRD1, LHX5, AZI2, CRMP1, GABRA3, BEX2, ATP6AP1, BEX1, VN1R108P, GOLGA2P8, TAFA2, RELN, BRINP1, MAP2, ZNF83,
MYRIP, PCDHGB4, APBB3, MYO6, RP11-74M13.5, PCSK1, NFASC, ZNF300, TAFA1, CPEB1, RP11-511H9.3, DPCD, DLG2, KY, ACHE, AC006042.8, TXNDC16, ISLR2, EIF1B, PCDHA2, SYT11, UQCRBP1, KIDINS220, RIMKLBP1, CLASP2,
TMEM169, CCSER1, MAP1B, MSANTD3-TMEFF1, YPEL1, PNMA3, GNG2, CDH18, FAM131A, CCDC184, AMER3, LPAR2, TSPAN7, ZNF197, TSPAN13, TMEM35A, YWHAQ, NEFL, APLP1, LRRTM2, EPHB1, DOP1B, SMIM29, SFXN1, ADGRA1,
PTPN5, ARFGEF3, BLCAP, PTGER3, SUSD4, ENO2, CASP3, PALM2AKAP2, C22orf42, DDX50P2, KCTD7, PTPRO, PPP1R17, LRRC55, NREP, GNG3, DDAH2, STX12, KLC1, TRAF6, PTH2, AR, TUSC3, ZNF253, TUBB2B,
CALY, RNF175, ARHGAP6, GRIK2, ZNF699, PTPRD, CD200, CDH12, LINGO2, DAAM1, CDKL2, ZNF587, MRPL35P2, KIF3C, STMN4, TTC3, GABRA4, FIGNL2, AKAP3, CBLN2, SLIT1, GPR19, CCNI, CYP51A1, UCHL1,
HSDL1, TUBB2A, PRKN, TAGLN3, ZNF705D, LHX9, NACAP8, ZC2HC1A, GULP1, ANKRD46, TMEM106B, PPFIA2, RBP1, CELF4, FSD1L, ENPP7P6, AC024560.3, RP11-50D9.4, TRH, RCN2, ARHGDIG, TBCB, ANK3, PITX2, FAM219A,
RP11-289A15.1, TBR1, LRRN3, RAB11FIP2, ISCA1, DENND6B, TMEM198, LHX2, SAMD5, DUSP26, MAML3, RP11-472F14.4, PGM2L1, MORN4, RALYL, GET1, RAB36, SLC22A17, AKAP9, ELAVL4, ZNF385B, SARAF, MANSC4, TTC9B

Gene list: GPR149 IDG GPCR ARCHS4 coexpression
